Set: hal
Organism: Homo sapiens
Source: Harmonizome dataset GeneRIF Biological Term Annotations
Set type: biological term
Association: gene-biological term associations from literature-supported statements describing functions of genes
Measurement: association by literature curation
histidine ammonia-lyase. Histidine ammonia-lyase is a cytosolic enzyme catalyzing the first reaction in histidine catabolism, the nonoxidative deamination of L-histidine to trans-urocanic acid. Histidine ammonia-lyase defects cause histidinemia which is characterized by increased histidine and histamine and decreased urocanic acid in body fluids. Several transcript variants encoding different isoforms have been found for this gene. [provided by RefSeq, Apr 2012] (NCBI Entrez Gene Database, 3034)

Genes (2):
HAL, PRKCB
